Bungarus fasciatus: curated Gene Ontology annotations
Source: UniProt-GOA
Evidence codes: EXP inferred from experiment; IDA direct assay; ISS sequence or structural similarity; NAS non-traceable author statement

extracellular region (cellular component, GO:0005576)
- C0HJI9 (Alpha-elapitoxin-Bf1b): located in, EXP PMID:24440452
- P0C554 (Neurotoxin 3FTx-RK): located in, EXP PMID:17166178
- P29601 (Acidic phospholipase A2 homolog): located in, EXP PMID:1478931
- B6D434 (Cathelicidin-related antimicrobial peptide Bf-CRAMP): located in, EXP PMID:18795096
- A2CKF7 (Neurotoxin 3FTx-LT): located in, EXP PMID:17166178
- B3EWQ8 (Phospholipase A2 BF-CT1): located in, EXP PMID:23981271
- Q90WA8 (Basic phospholipase A2 2): located in, EXP PMID:17166178
- P00627 (Basic phospholipase A2 6): located in, EXP PMID:700923; located in, EXP PMID:17166178
- A2CKF6 (Neurotoxin 3FTx-8a): located in, EXP PMID:17166178
- P10808 (Short neurotoxin 1): located in, EXP PMID:2738048
- P00629 (Basic phospholipase A2 Vb-2): located in, EXP PMID:17166178
- A8QL52 (L-amino-acid oxidase): located in, EXP PMID:19393676

host extracellular region (cellular component, GO:0043655)
- A8QL48 (Zinc metalloproteinase-disintegrin-like BfMP): located in, ISS

mitochondrial inner membrane (cellular component, GO:0005743)
- MT-CYB (Cytochrome b): located in, ISS

defense response to bacterium (biological process, GO:0042742)
- B6D434: involved in, IDA PMID:18795096

defense response to fungus (biological process, GO:0050832)
- B6D434: involved in, IDA PMID:18795096

innate immune response (biological process, GO:0045087)
- B6D434: involved in, NAS PMID:18795096

killing of cells of another organism (biological process, GO:0031640)
- B6D434: involved in, IDA PMID:18795096

venom-mediated fibrinogenolysis (biological process, GO:0044485)
- A8QL48: involved in, ISS in interaction with taxon 9606

venom-mediated hemorrhage (biological process, GO:0044358)
- A8QL48: involved in, ISS in interaction with taxon 9606

venom-mediated suppression of platelet aggregation (biological process, GO:0044477)
- A8QL48: involved in, ISS in interaction with taxon 9606

L-amino-acid oxidase activity (molecular function, GO:0001716)
- A8QL52: enables, EXP PMID:19393676

L-glutamate oxidase activity (molecular function, GO:0050025)
- A8QL52: enables, EXP PMID:19393676

L-lysine oxidase activity (molecular function, GO:0050029)
- A8QL52: enables, EXP PMID:19393676

L-phenylalaine oxidase activity (molecular function, GO:0106329)
- A8QL52: enables, EXP PMID:19393676

acetylcholinesterase activity (molecular function, GO:0003990)
- ACHE (Acetylcholinesterase): enables, EXP PMID:9545320; enables, EXP PMID:4197660; enables, EXP PMID:25411244

metalloendopeptidase activity (molecular function, GO:0004222)
- A8QL48: enables, ISS
